Organism: Homo sapiens
Source: Harmonizome
Protein domains predicted for gene products based on sequence similarity to known domain signatures

## Coiled-coil protein DIX1
Genes: DIXDC1

## Ubiquitin-activating enzyme
Genes: UBA1, UBA2, UBA3, UBA6, UBA7

## Duffy antigen/chemokine receptor
Genes: ACKR1

## ABI gene family member 3
Genes: ABI3

## Thiolase, acyl-enzyme intermediate active site
Genes: ACAA1, ACAA2, ACAT1, HADHB, SCP2

## Kidney-associated antigen 1
Genes: KAAG1

## Coilin
Genes: COIL

## AP endonuclease 1, conserved site
Genes: APEX1

## K/Cl co-transporter 4
Genes: SLC12A7

## Intraflagellar transport complex B protein 46
Genes: IFT46

## Von Hippel-Lindau tumour suppressor protein
Genes: VHL, VHLL

## Retinoblastoma-associated protein, A-box
Genes: RB1, RBL1, RBL2

## SHC-transforming protein 4
Genes: SHC4

## Nuclear receptor coactivator 6
Genes: NCOA6

## Muscarinic acetylcholine receptor M2
Genes: CHRM2

## Helix-hairpin-helix motif
Genes: ERCC1, NTHL1

## Motilin/ghrelin-associated peptide
Genes: GHRL, MLN

## DNA methyltransferase 1-associated 1
Genes: DMAP1

## Galactokinase, conserved site
Genes: GALK1, GALK2

## Hydroxymethylglutaryl-CoA lyase, active site
Genes: HMGCL

## Ubiquinone biosynthesis O-methyltransferase
Genes: COQ3

## Nucleoporin NSP1/NUP62
Genes: NUP62, NUP62CL

## Transmembrane adaptor Erv26
Genes: TEX261

## Transmembrane protein 194
Genes: NEMP1, NEMP2

## Proliferating cell nuclear antigen, PCNA, conserved site
Genes: PCNA

## N-acetyllactosaminide beta-1,3-N-acetylglucosaminyltransferase
Genes: B3GNT1

## Ubiquitinyl hydrolase
Genes: USP13, USP5

## Two pore domain potassium channel, TREK
Genes: KCNK10, KCNK2

## Potassium channel, inwardly rectifying, Kir3.3
Genes: KCNJ9

## Formyl peptide receptor 1
Genes: FPR1


Collection: InterPro Predicted Protein Domain Annotations
